GO0034393 positive regulation of smooth muscle cell apoptotic process
Mus musculus, miEAA, miRWalk GO mature

microRNAs (4):
mmu-miR-146a-5p, mmu-miR-297a-5p, mmu-miR-31-5p, mmu-miR-7b-5p
